RLIM (Homo sapiens): relations recorded in curated interaction databases

RLIM interacts with AKT1 (BioGRID) [PMID 35013159]; ANTXR1 (BioGRID) [PMID 33961781]; APBA2 (BioGRID) [PMID 33961781]; ASIC4 (BioGRID) [PMID 33961781]; ASXL1 (BioGRID) [PMID 32683582]; ATG7 (BioGRID) [PMID 33961781]; AXIN2 (BioGRID) [PMID 24584437]; BAG6 (BioGRID) [PMID 24981174]; BRF1 (BioGRID) [PMID 30413534]; CDK20 (BioGRID) [PMID 33961781]; CFLAR (BioGRID) [PMID 33469115]; CIB2 (BioGRID) [PMID 33961781]; CIB3 (BioGRID) [PMID 33961781]; CITED1 (BioGRID) [PMID 33961781]; CLEC16A (BioGRID) [PMID 36538041]; COMMD5 (BioGRID) [PMID 33961781]; CST11 (BioGRID) [PMID 33961781]; CUL3 (BioGRID) [PMID 35563538]; DLG1 (IntAct) [PMID 24550280]; DNAJB2 (IntAct/BioGRID) [PMID 28514442, 33961781]; EGFR (BioGRID) [PMID 28065597]; EPHA1 (IntAct/BioGRID) [PMID 35384245]; ESR1 (BioGRID/HPRD) [PMID 19117995]; F12 (BioGRID) [PMID 33961781]; FAM174A (BioGRID) [PMID 33961781].
RLIM interacts with HDAC2 (BioGRID) [PMID 22493095]; HES6 (BioGRID) [PMID 33961781]; HIF1A (BioGRID) [PMID 34611473]; INF2 (BioGRID) [PMID 33961781]; ISL1 (HPRD) [PMID 11882901]; LDB1 (IntAct/BioGRID/HPRD) [PMID 11882901, 17437998, 20423330]; LDB2 (IntAct/HPRD) [PMID 10431247, 11882901]; LHX1 (HPRD) [PMID 11882901]; LHX2 (HPRD) [PMID 10431247]; LHX3 (BioGRID/HPRD) [PMID 10431247, 11882901]; LIMK1 (HPRD) [PMID 10431247]; LMO2 (IntAct/HPRD) [PMID 10431247, 11882901]; LNX2 (IntAct/BioGRID) [PMID 22493164]; MDM2 (BioGRID) [PMID 26926424]; MYC (BioGRID) [PMID 29137325]; NAA30 (BioGRID) [PMID 33961781]; NAAA (BioGRID) [PMID 33961781]; NFIA (IntAct/BioGRID) [PMID 35140242]; NFIB (IntAct/BioGRID) [PMID 35140242]; NFIC (IntAct/BioGRID) [PMID 35140242]; NMNAT2 (BioGRID) [PMID 33961781]; NPAS1 (BioGRID) [PMID 33961781]; NR4A1 (BioGRID) [PMID 24584437]; PCBP4 (BioGRID) [PMID 33961781]; PDLIM1 (BioGRID/HPRD) [PMID 11882901, 19117995].
RLIM interacts with PKD1L2 (BioGRID) [PMID 33961781]; PLEKHG7 (BioGRID) [PMID 33961781]; PRKACG (BioGRID) [PMID 33961781]; PRNP (BioGRID) [PMID 36543142]; RAP1GDS1 (BioGRID) [PMID 33961781]; RB1 (BioGRID) [PMID 34900190]; REXO1 (BioGRID) [PMID 22596162]; RFXANK (BioGRID) [PMID 33961781]; RIPK3 (BioGRID) [PMID 33961781]; RPS14 (IntAct/BioGRID) [PMID 21988832]; SALL2 (BioGRID) [PMID 33961781]; SENP3 (BioGRID) [PMID 33961781]; SERINC5 (BioGRID) [PMID 35474067]; SIAH1 (BioGRID) [PMID 18073335]; SIN3A (BioGRID/HPRD) [PMID 10431247, 11882901]; SMAD7 (BioGRID) [PMID 29235476, 35484112]; SMURF1 (BIND) [PMID 15761153]; SMURF2 (BioGRID) [PMID 21945933]; SNX17 (IntAct/BioGRID) [PMID 21988832]; SS18L1 (IntAct/BioGRID) [PMID 20211142]; STAT6 (IntAct/BioGRID) [PMID 20211142]; STMN1 (BioGRID) [PMID 24686088, 26317901]; SULT1C4 (BioGRID) [PMID 33961781]; TERF1 (BioGRID) [PMID 19164295]; TNFAIP3 (BioGRID) [PMID 23105109].
RLIM interacts with TOLLIP (IntAct/BioGRID) [PMID 21903422]; TRMT61A (BioGRID) [PMID 33961781]; TRMU (BioGRID) [PMID 33961781]; TUBB (BioGRID) [PMID 33961781]; UBC (BioGRID) [PMID 16196087, 32416094]; UBE2D1 (IntAct/BioGRID) [PMID 19164295, 19549727, 22596162, 26926424, 30413534]; UBE2D2 (IntAct/BioGRID) [PMID 19549727, 32416094, 36114200]; UBE2D3 (IntAct/BioGRID) [PMID 19549727]; UBE2D4 (IntAct/BioGRID) [PMID 19549727]; UBE2E1 (IntAct/BioGRID) [PMID 19549727, 29235476]; UBE2E2 (IntAct/BioGRID) [PMID 18073335, 19549727, 32416094]; UBE2K (BioGRID) [PMID 26592444, 32416094]; UBE2O (IntAct) [PMID 23455153]; UBXN1 (IntAct/BioGRID) [PMID 18775313, 26389662]; UBXN6 (BioGRID) [PMID 33961781]; UNK (BioGRID) [PMID 25737280]; UPF3B (IntAct/BioGRID) [PMID 28514442]; VSIG4 (BioGRID) [PMID 33961781]; ZBTB17 (BioGRID) [PMID 29137325]; ZC4H2 (BioGRID) [PMID 35040952]; ZNF252P-AS1 (BioGRID) [PMID 33961781]; ZRANB1 (BioGRID) [PMID 33853758].